# compartment pattern specification

Organism: Drosophila melanogaster
Source: Gene Ontology annotations
Aspect: biological process
Evidence codes: TAS traceable author statement

The regionalization process in which embryonic segments are divided into compartments that will result in differences in cell differentiation.

Genes annotated directly (3):
- hh (hedgehog): involved in, TAS PMID:11253649
- inv (invected): involved in, TAS PMID:10625531
- en (engrailed): involved in, TAS PMID:10625531

Further genes annotated to more specific terms (7):
ct, ena, mir-ban, N, sqa, sqh, zip

Identifier: GO:0007386
Parent terms: is a anterior/posterior pattern specification
Child terms with annotated genes: posterior compartment specification (1); formation of a compartment boundary (5); compartment boundary maintenance (4)
